calcineurin signaling pathway
Mus musculus, Rat Genome Database Pathway Ontology annotations

Calcineurin - a calcium/calmodulin dependent serine/threonine phosphatase - plays important regulatory roles in cardiac muscle growth and differentiation, memory processes and apoptosis.

Identifier: PW:0000315
Parent terms: is a calcium/calmodulin dependent signaling pathway; is a serine/threonine-specific phosphatase mediated signaling pathway
Evidence codes: IMP mutant phenotype; ISO sequence orthology

Genes annotated directly (9):
- Nfatc2 (nuclear factor of activated T cells, cytoplasmic, calcineurin dependent 2): ISO PMID:15336966
- Nfatc3 (nuclear factor of activated T cells, cytoplasmic, calcineurin dependent 3): ISO PMID:15336966
- Nfatc4 (nuclear factor of activated T cells, cytoplasmic, calcineurin dependent 4): ISO PMID:15336966
- Ppp3ca (protein phosphatase 3, catalytic subunit, alpha isoform): ISO PMID:15336966
- Ppp3cb (protein phosphatase 3, catalytic subunit, beta isoform): ISO PMID:15336966
- Ppp3cc (protein phosphatase 3, catalytic subunit, gamma isoform): ISO PMID:15336966
- Ppp3r1 (protein phosphatase 3, regulatory subunit B, alpha isoform (calcineurin B, type I)): ISO PMID:15336966
- Ppp3r2 (protein phosphatase 3, regulatory subunit B, alpha isoform (calcineurin B, type II)): ISO PMID:15336966
- Rcan1 (regulator of calcineurin 1): IMP PMID:16415348
